ATAD3A (Homo sapiens): relations recorded in MSigDB transcription factor motif sets

ATAD3A has its expression controlled by MAX; MYC; MYCN; NRF1.